riboflavin transport
Bos taurus, Gene Ontology annotations

The directed movement of riboflavin into, out of or within a cell, or between cells, by means of some agent such as a transporter or pore. Riboflavin (vitamin B2) is a water-soluble B-complex vitamin, converted in the cell to FMN and FAD, cofactors required for the function of flavoproteins.

Identifier: GO:0032218
Parent terms: is a vitamin transport; is a nitrogen compound transport
Aspect: biological process
Evidence codes: IBA biological aspect of ancestor; IEA electronic annotation; ISS sequence or structural similarity

Genes annotated directly (5):
- ABCG2 (ATP binding cassette subfamily G member 2): involved in, IEA; ISS
- RTBDN (retbindin): involved in, IBA
- SLC22A14 (solute carrier family 22 member 14): involved in, IEA
- SLC52A2 (solute carrier family 52 member 2): involved in, IEA
- SLC52A3 (solute carrier family 52 member 3): involved in, IEA; ISS; IBA
